Compounds and their targets, DGIdb
Organism: Homo sapiens

CITICOLINE SODIUM: AR (DTC); EHMT2 (DTC)
2-MERCAPTOBENZIMIDAZOLE: AR (DTC); EHMT2 (DTC); CYP3A4 (DTC)
ALACHLOR: AR (DTC); ESR1 (DTC); NFE2L2 (DTC)
HPTE: AR (DTC); ESR2 (inhibitor; GuideToPharmacology); NFE2L2 (DTC)
ESTRAMUSTINE PHOSPHATE SODIUM: AR (DTC); ESR2 (modulator; ChEMBL)
CHLORMIDAZOLE: AR (DTC); GALR3 (DTC); NFE2L2 (DTC)
MERADIMATE: AR (DTC); GMNN (DTC)
FEBANTEL: AR (DTC); GMNN (DTC)
CAMBENDAZOLE: AR (DTC); GMNN (DTC)
ZOMEPIRAC SODIUM: AR (DTC); GMNN (DTC); VDR (DTC)
CERIVASTATIN SODIUM: AR (DTC); HMGCR (inhibitor; ChEMBL)
PITAVASTATIN CALCIUM: AR (DTC); HMGCR (inhibitor; ChEMBL, TTD)
ESCULIN: AR (DTC); HSD17B10 (DTC)
CORTODOXONE: AR (DTC); HSD17B10 (DTC)
TRELANSERIN: AR (DTC); HTR1B (inhibitor; ChEMBL, TdgClinicalTrial); HTR2A (inhibitor; ChEMBL, TdgClinicalTrial)
DICOFOL: AR (DTC); KCNH2 (DTC)
LIRANAFTATE: AR (DTC); KCNH2 (inhibitor; ChEMBL)
4-PHENOXYPHENOL: AR (DTC); LTA4H (DTC); NFE2L2 (DTC)
N-PHENYLMALEIMIDE: AR (DTC); MGLL (DTC)
1-HEXYLPYRIDINIUM IODIDE: AR (DTC); NFE2L2 (DTC)
CHLOROXURON: AR (DTC); NFE2L2 (DTC)
AZOXYSTROBIN: AR (DTC); NFE2L2 (DTC)
OXENDOLONE: AR (DTC); NFE2L2 (DTC)
4-(HEXYLOXY)PHENOL: AR (DTC); NFE2L2 (DTC)
DOCUSATE SODIUM: AR (DTC); NFE2L2 (DTC)
MEPANIPYRIM: AR (DTC); NFE2L2 (DTC)
FLUFENACET: AR (DTC); NFE2L2 (DTC)
BENOXACOR: AR (DTC); NFE2L2 (DTC)
HALAZONE: AR (DTC); NFE2L2 (DTC)
FIPRONIL: AR (DTC); NFE2L2 (DTC)
DICHLORODIMETHYLSTANNANE: AR (DTC); NFE2L2 (DTC)
OXADIAZON: AR (DTC); NFE2L2 (DTC)
BUPIRIMATE: AR (DTC); NFE2L2 (DTC)
BUTACHLOR: AR (DTC); NFE2L2 (DTC)
FURAZABOL: AR (DTC); NFE2L2 (DTC)
TECTOQUINONE: AR (DTC); NFE2L2 (DTC)
PYRIPROXYFEN: AR (DTC); NFE2L2 (DTC)
AZAMETHIPHOS: AR (DTC); NFE2L2 (DTC)
PYRITHIONE SODIUM: AR (DTC); NFE2L2 (DTC)
2-ACETYLAMINOFLUORENE: AR (DTC); NFE2L2 (DTC)
